Organism: Rattus norvegicus
Source: Rat Genome Database disease ontology annotations
Evidence codes: ISO sequence orthology

Genes annotated directly (1):
- Fnip1 (folliculin interacting protein 1): ISO from OMIM; ISO from ClinVar PMID:25741868

Disease: immunodeficiency 93
A primary immunodeficiency disease that is characterized by onset of recurrent viral and bacterial infections, particularly with encapsulated bacteria, and hypertrophic cardiomyopathy in the first months or years of life and that has material basis in homozygous or compound heterozygous mutation in the FNIP1 gene on chromosome 5q31.
Identifier: DOID:0061063
Synonyms: IMD93; immunodeficiency 93 and hypertrophic cardiomyopathy
Parent terms: is a autosomal recessive disease; is a hypertrophic cardiomyopathy; is a primary immunodeficiency disease
